Disease: maturity-onset diabetes of the young
Species: Saccharomyces cerevisiae S288C
Database: Alliance of Genome Resources disease annotations
Description: A diabetes mellitus that has material basis in autosomal dominant inheritance of mutations in the MODY genes impacting beta-cell function, typically occurring before 25 years of age and caused by primary insulin secretion defects.
Identifier: DOID:0050524
Synonyms: Mason-type diabetes; maturity-onset diabetes mellitus in young; MODY
Parent terms: is a autosomal dominant disease; is a diabetes mellitus
Child terms with annotated genes: maturity-onset diabetes of the young type 2 (4)
Evidence codes: IEA electronic annotation; ISS sequence or structural similarity

Associated genes (2):
- VMR1 (putative ATP-binding cassette multidrug transporter VMR1): implicated via orthology, IEA based on ABCC8 (Hsa)
- GLK1 (glucokinase): implicated, ISS based on GCK (Hsa) PMID:37101203; ISS based on GCK (Hsa) PMID:38627865

Further genes annotated to more specific terms (3):
- EMI2 (putative glucokinase)
- HXK1 (hexokinase 1)
- HXK2 (hexokinase 2)
